Transcription factor: Ets1 (Ets proto-oncogene 1, transcription factor)
Species: Mus musculus
Database: DoRothEA
Confidence scale: A (highest, curated) to E (lowest, predicted from motifs or co-expression)

Confidence A, negative mode of regulation (7):
Bax Il2 Mdm2 Ndrg1 Tbxas1 Tert Timp1

Confidence A, positive mode of regulation (134):
Ptgs2, Lcp1, Met, Cox4i1, Cdh13, B3gat3, Il2rb, Egr1, Nrp1, Atp5f1b, Dntt, Mmp2, Cxcr4, Csf3r, Mmp1b, Lck, Tnc, Dusp6, Tbxa2r, Il10, Tnfsf14, Il12b, Parp1, Mpl, Cdkn1a,
Taf12, Slc26a3, Ptpa, Birc2, Cdc37, Atxn2, Il5, Pcsk6, Csnk2a1, Bcl2, Tgfbr2, Gp9, Itga4, Ltb, Bid, Socs1, Ets2, Csf2, Ccnd1, Cdkn1b, Cd4, Psen1, Cops2, Foxd1, Fas,
Mcl1, Chuk, Mgat5b, Myb, Tnfrsf8, Wt1, Dad1, Prl, Gzmb, Tnf, Abcc1, Angpt2, Surf1, Csnk2b, Anpep, Cip2a, F13a1, Fasl, Gzmc, Atp2a3, Runx1, Mmp3, Casp8, Thbs1, Cd5,
Itgb3, Flt1, Hmox1, Grpr, Oas2, Abcb1a, Il3, Plau, Mgat5, Cd3d, Bmp4, Erg, Tfrc, Ece1, Cdk4, Tfap2a, Fosl1, Abcb1b, Was, Etv4, Hpgd, Nfkb1, Cd53, Emsy, Ctsb,
Jak3, Gp6, Smad4, Pthlh, Ier5, Csnk2a2, Col1a1, Pold1, Mmp1a, Fgfbp1, Fli1, Trp53, Itga5, Mmp9, Mmp10, Spry2, Tceal1, Ltf, Cd8a, Mmp13, Fos, Slc19a1, Tom1, Nos3, Vwf,
Rad51, Por, Asap1, Ttyh3, Gp5, Vegfa, Cd6, Egr2, Gabpa
